GO term: microtubule cytoskeleton
Species: Candidozyma auris
Database: Gene Ontology annotations
Description: The part of the cytoskeleton (the internal framework of a cell) composed of microtubules and associated proteins.
Identifier: GO:0015630
Parent terms: is a cytoskeleton
Child terms with annotated genes: microtubule organizing center (31); spindle (45); microtubule (19); microtubule associated complex (13); cortical microtubule cytoskeleton (3); post-anaphase microtubule array (2)
Aspect: cellular component
Evidence codes: IEA electronic annotation

Genes annotated directly (2):
- B9J08_003387: located in, IEA
- B9J08_004970: located in, IEA

Further genes annotated to more specific terms (79):
CJI97_000802, CJI97_000317, B9J08_000141, B9J08_000417, B9J08_000130, CJI97_000135, B9J08_001868, B9J08_003034, B9J08_002497, B9J08_000970, B9J08_003969, B9J08_005130, B9J08_004116, B9J08_000092, CJI97_005285, CJI97_003932, B9J08_005136, B9J08_000485, CJI97_000452, B9J08_004955, B9J08_004935, B9J08_003868, B9J08_000801, B9J08_001888, CJI97_002773,
CJI97_005053, B9J08_004757, B9J08_000452, CJI97_002797, HRR25, B9J08_001348, B9J08_002829, B9J08_003782, CJI97_002549, B9J08_001177, B9J08_004705, B9J08_002337, CJI97_000097, B9J08_002223, B9J08_003878, B9J08_002876, CJI97_000812, CJI97_004953, B9J08_005202, B9J08_000549, CJI97_000623, B9J08_000074, B9J08_002720, B9J08_000946, B9J08_001636,
CJI97_003901, CJI97_003320, B9J08_003828, B9J08_003081, B9J08_000984, CJI97_003106, B9J08_002467, B9J08_002322, B9J08_000317, B9J08_002403, B9J08_000621, B9J08_002064, B9J08_001038, CJI97_004054, B9J08_003856, B9J08_003220, B9J08_000480, B9J08_002743, B9J08_005259, B9J08_002487, B9J08_003424, CJI97_003295, CJI97_004035, B9J08_002503, B9J08_004499,
B9J08_003245, CJI97_004839, B9J08_003859, CJI97_005214
